Organism: Homo sapiens
Source: CellMarker 2.0
Tissue: Lymphoid tissue
Condition: normal

Marker genes (1):
- KRT1 (keratin 1): experiment (PMID 31010835)

Cell type: Keratinocyte, Lymphoid tissue
Cell Ontology: CL:0000312
Papers: Single-Cell Lymphocyte Heterogeneity in Advanced Cutaneous T-cell Lymphoma Skin Tumors. Clinical cancer research : an official journal of the American Association for 2019 (PMID 31010835)
